Disease: D-bifunctional protein deficiency
Species: Saccharomyces cerevisiae S288C
Database: Alliance of Genome Resources disease annotations
Description: A peroxisomal disease characterized by, in severe cases, infantile-onset of hypotonia, seizures, and abnormal facial features with most dying before age 2 years that has material basis in homozygous or compound heterozygous mutation in the HSD17B4 gene on chromosome 5q2.
Identifier: DOID:0090031
Synonyms: 17-BETA-HYDROXYSTEROID DEHYDROGENASE IV DEFICIENCY; DBP deficiency; PBFE DEFICIENCY; peroxisomal bifunctional enzyme deficiency
Parent terms: is a 17-beta hydroxysteroid dehydrogenase 3 deficiency; is a peroxisomal disease
Evidence codes: IEA electronic annotation

Associated genes (1):
- FOX2 (bifunctional hydroxyacyl-CoA dehydrogenase/enoyl-CoA hydratase FOX2): implicated via orthology, IEA based on HSD17B4 (Hsa); IEA based on HSD17B4 (Hsa), Hsd17b4 (Mmu)
